Organism: Xenopus tropicalis
Source: Gene Ontology annotations
Aspect: biological process
Evidence codes: IBA biological aspect of ancestor

Genes annotated directly (1):
- ptpro (protein tyrosine phosphatase, receptor type O): involved in, IBA

GO term: regulation of glomerular filtration
Any process that modulates the frequency, rate or extent of glomerular filtration. Glomerular filtration is the process in which blood is filtered by the glomerulus into the renal tubule.
Identifier: GO:0003093
Parent terms: is a regulation of renal system process
Regulates: regulates glomerular filtration
